# BE2-M17

Organism: Homo sapiens
Source: Harmonizome dataset COSMIC Cell Line Gene Mutation Profiles
Set type: cell line
Association: gene-cell line associations by mutation of gene in cell line
Measurement: gene mutation by data aggregation

Human caucasian neuroblastoma cell line. The cell line BE(2)-M17 was isolated from SK-N-BE(2) by limiting dilution. (BRENDA Tissue and Enzyme Source Ontology, BTO_0002104)

Genes (551):
ABCA2, ABCB5, ABCC4, ABCF3, ABHD11, ACSM4, ADAM20, ADAM7, ADAMTS15, ADAMTS18, ADAMTSL1, ADAMTSL2, ADCY10, ADCY5, ADGB, ADGRA1, ADGRE2, ADGRF2P, ADGRF5, ADGRL2, AFF1, AFTPH, AHNAK, AHNAK2, AHRR,
AHSG, AIMP1, ALDOB, ANGEL1, ANKRD36C, AOX1, APOBEC3G, AQP6, ARAP3, ARHGAP29, ARHGAP35, ARHGAP45, ARL4A, ASH1L, ASS1, ATCAY, ATP11B, ATP1A1, ATP1A2, ATP2B1, ATP6V0A4, ATP9B, ATRX, AWAT1, AXDND1,
AXL, AZI2, BAHCC1, BAZ2B, BCR, BIRC6, BLM, BLTP1, BRD4, BSG, BTNL8, BUD23, BYSL, C1QTNF9B, CA12, CACNA1E, CAMSAP2, CAPN15, CARF, CARM1, CASR, CAVIN2, CBL, CBX3, CC2D2A,
CCDC146, CCDC38, CCNYL2, CD163L1, CD19, CD93, CDC14A, CDC50A, CDC6, CDCA3, CDH2, CDH22, CDK14, CDYL, CEACAM19, CENPC, CENPE, CEP170B, CEP89, CER1, CHD1, CHD6, CHIT1, CIITA, CIT,
CLTCL1, CLU, CMTM1, CNTF, CNTNAP5, COL14A1, COL21A1, COL4A4, COL6A3, COL6A6, COQ8B, CPSF1, CRB2, CRCP, CREB3L2, CYLD, CYP2F1, DCAF13, DCC, DDB1, DDB2, DDX12P, DENND4C, DHRS12, DHX33,
DHX57, DNAH11, DNAH17, DNAH2, DNAH6, DNAH9, DNASE1L3, DRC5, DSCAML1, DSG3, DSP, DTNBP1, DTX4, DYNC1H1, EBPL, EHBP1L1, EIF3A, EIF5B, ELMO1, ELMO2, ENOSF1, ENPP5, EP300, EPB42, EPHA8,
EPHB4, EPS8L3, ERBB2, ERCC4, ESRP2, EXOC7, EYA4, EYS, F11, F7, FAHD2A, FAM90A20, FAT1, FBXW9, FCGBP, FCRL5, FES, FHDC1, FLG, FLVCR1, FMN1, FMN2, FMNL1, FOXP4, FPR1,
FRAS1, FREM3, FRMPD4, FSCN1, FZD10, FZD8, GABRG2, GCM1, GH1, GIGYF2, GLT8D2, GNAT3, GOLGA6L2, GOLGA8IP, GPA33, GPR142, GPRC5D, GRPEL1, GTF2IRD1, GUCY2F, H2AJ, HAL, HAUS8, HCRTR2, HDC,
HEATR5A, HERC4, HHAT, HJV, HLA-DRA, HOOK2, HRNR, HSD17B3, ICE1, IDI2, IDO2, IFT22, IL2RB, ILK, IMPA1, IMPG2, INHBC, INSIG1, IQCC, IQSEC3, IRX1, ITGA10, ITGAM, ITLN1, ITPKB,
ITPR3, JPH1, JPH3, KAZALD1, KCNA6, KCNK18, KCNMB3, KIAA1671, KIFC1, KIR3DL3, KLF5, KLF9, KLHL36, KLHL4, KRT10, KRT6B, KRT72, KRT84, KRTAP10-9, KRTAP13-2, KRTAP5-5, LAMB3, LARS1, LAYN, LEO1,
LIMA1, LMF2, LMO2, LONP1, LPA, LRPPRC, LRRK1, LRRK2, LRRTM1, LYST, MAF1, MAP10, MAP1A, MAP3K1, MAP3K19, MAPK6, MBD5, MCCC2, MCM3AP, MED1, METAP1, MFF, MFSD12, MGAM, MIDN,
MINK1, MIOX, MLH3, MMRN1, MPZL2, MRI1, MRPL28, MRPS23, MSLNL, MSTO1, MT1A, MT1B, MUC12, MUC16, MUC21, MUC5AC, MUC5B, MUC6, MUSK, MX1, MX2, MXRA5, MYBL1, MYBPC1, MYH7,
MYH8, MYO18A, MYO6, NABP2, NAPSB, NAV3, NBPF10, NCKIPSD, NCSTN, NEB, NF1, NFS1, NHSL1, NLRC3, NOTCH2NLA, NPM1, NRAP, NRXN1, NTRK1, NUAK2, NUP107, NWD2, OGFR, OLFM3, OPCML,
OR11A1, OR2L1P, OR5B3, OR5C1, OR5T1, OVGP1, OVOL2, P4HA2, PADI2, PAK6, PCDH17, PCDHB10, PCDHGA3, PCM1, PCSK4, PCYT1A, PDCD11, PDCL, PDE4DIP, PEG3, PFDN5, PGS1, PHACTR1, PI4KB, PIGM,
PIGW, PIR, PITRM1, PKD1L1, PLAA, PLEKHG1, PLEKHM1, PLPP3, PNPLA1, PPFIA2, PPP1R12A, PPP4R3B, PRAG1, PRAMEF2, PRDM9, PRKDC, PROM1, PRPF40B, PRRC2B, PSG3, PSMF1, PTCD1, PTH2R, PTPN13, PWP2,
QKI, QTRT1, RAB11FIP4, RALGAPA2, RANBP3L, RASGEF1B, RAVER2, RBM11, RBMX, RBMX2, RBMXL2, RC3H2, RFPL2, RGS11, RIOK1, RMDN2, RNF213, RNF40, RP1L1, RTL6, RTN4R, S1PR2, SACK1H, SCAF11, SCAPER,
SCN11A, SDK1, SDR39U1, SDS, SEC14L5, SEC23B, SEC24C, SELL, SEMA5A, SERPINA3, SERPINB7, SFSWAP, SGK3, SH2D4B, SH3BP1, SH3TC1, SHISA4, SHROOM1, SIGLEC1, SIN3A, SIPA1L1, SIRT5, SLC1A1, SLC22A15, SLC27A3,
SLC29A2, SLC2A4RG, SLC30A7, SLC35B2, SLC38A9, SLC44A4, SLC4A11, SLC7A3, SLCO1A2, SLFN11, SLFN5, SMARCAD1, SMC4, SNAPC4, SNX8, SOX11, SPATA31A6, SPATA31F1, SPATA6, SPATA6L, SPC25, SPINK5, SPNS3, SPRY2, SPRYD3,
SPSB3, SSC5D, ST13, STAC, STAT3, STEAP1B, STK16, STK38, STOML1, STRA6, STT3B, SUCLG2, SUN3, SUPT5H, SYCP2, SYNE1, SYPL2, TAFA3, TENT5C, TET3, TG, TGM6, THBD, THEMIS, TIAM1,
TMEM132C, TMEM132D, TMEM176B, TMEM70, TMEM8B, TNFRSF17, TNFSF14, TNR, TNRC18, TNRC6A, TNXB, TOMM70, TP53, TPR, TPSD1, TPTE, TREH, TRIM16L, TRIM49C, TRIM72, TRIOBP, TRMT11, TRPC3, TRPM3, TSPAN14,
TTI1, TUBA8, TXNDC15, UGT2B11, UGT2B17, ULK4, USP30, USP42, UTP11, UTRN, VAT1L, VCAN, VPS33B, VWA2, VWA5B1, VWF, WAS, WDR24, WDR33, WDR77, WDR87, WHR1, WIF1, XPO5, XRN1,
ZBTB49, ZC3H3, ZDBF2, ZFPM2, ZFTRAF1, ZIM2, ZNF136, ZNF227, ZNF229, ZNF257, ZNF382, ZNF431, ZNF451, ZNF462, ZNF518A, ZNF598, ZNF638, ZNF677, ZNF679, ZNF701, ZNF84, ZNF846, ZNF90, ZP2, ZRANB1,
ZYG11A
